Organism: Xenopus tropicalis
Source: Gene Ontology annotations
Aspect: cellular component
Evidence codes: IBA biological aspect of ancestor; IEA electronic annotation; ISS sequence or structural similarity

Genes annotated directly (5):
- litaf (lipopolysaccharide-induced TNF factor): located in, ISS
- nphs2 (NPHS2 podocin): located in, IEA
- stac2 (SH3 and cysteine rich domain 2): located in, IEA | is active in, IBA
- stac3 (SH3 and cysteine rich domain 3): located in, ISS
- stoml1 (stomatin like 1): located in, IEA

Genes annotated directly: is active in, IBA (26):
traf3, rgs19, rgs18, traf5, rgs5, rgs13, ajap1, rgs16, rgs17, rgs8, rgs2, ptpn4, chmp4b, rgs20, chmp4c, gm2a, samd12, rgs3, traf6, samd10, stac, rgs21, ptpn3, rgs4, LOC108644461,
LOC116409696

Further genes annotated to more specific terms (33):
gnb1, gnao1, gnb4, gngt1, gnaz, gng5, gnai3, gng7, gngt2l, gna11, gnb5, gnai1, c2cd2l, gngt2, gng10, gnai2, gng2, gna15, gnat1, dact3, gna14, gna13, gnat2, gng3, gnaq,
poc1b, gnal, gng13, plekha4, gnb3, gnas, gng12, gng4

GO term: cytoplasmic side of plasma membrane
The leaflet of the plasma membrane that faces the cytoplasm, including any protein embedded in, attached to, or peripherally associated with it.
Identifier: GO:0009898
Synonyms: internal leaflet of plasma membrane; internal side of plasma membrane
Parent terms: is a cytoplasmic side of membrane; part of plasma membrane
Child terms with annotated genes: extrinsic component of cytoplasmic side of plasma membrane (32); cytoplasmic side of apical plasma membrane (1)
